# thiosulfate-cyanide sulfurtransferase activity

Organism: Saccharomyces cerevisiae S288C
Source: Gene Ontology annotations
Aspect: molecular function
Evidence codes: IBA biological aspect of ancestor; IDA direct assay; IEA electronic annotation; IMP mutant phenotype

Catalysis of the reaction: thiosulfate + hydrogen cyanide = thiocyanate + sulfite + 2 H+.

Genes annotated directly (5):
- TUM1 (thiosulfate sulfurtransferase): enables, IDA PMID:19151091; IMP PMID:19151091; IEA
- YCH1 (phosphatase YCH1): enables, IDA PMID:19864628
- UBA4 (Uba4p): enables, IDA PMID:19864628; IBA
- RDL1 (thiosulfate sulfurtransferase RDL1): enables, IDA PMID:24981631; IBA
- RDL2 (thiosulfate sulfurtransferase RDL2): enables, IDA PMID:19864628; IEA; IBA

Identifier: GO:0004792
Parent terms: is a sulfurtransferase activity
